Organism: Caenorhabditis elegans
Source: WormBase anatomy annotations
Further genes annotated only to more specific terms: 1299

Genes expressed here (45):
- ast-1 (Transcription factor ast-1): WBPaper00027206
- R05G6.10 (Ras-GEF domain-containing family member 1B;Ras-GEF domain-containing protein): partial, WBPaper00044287
- sin-3 (Paired amphipathic helix protein sin-3): WBPaper00029394
- nphp-2 (ANK_REP_REGION domain-containing protein): WBPaper00046152; WBPaper00026601
- klp-11 (Kinesin-like protein): WBPaper00003466
- kap-1 (Kinesin-associated protein): WBPaper00003466
- igcm-1 (B-cell receptor CD22-like): WBPaper00033047
- dyrb-1 (Dynein light chain roadblock): WBPaper00039784
- bbs-5 (BBSome complex member bbs-5): WBPaper00013451
- F59G1.4 (LisH domain-containing protein;VQ domain-containing protein): WBPaper00028914
- arl-6 (ADP-ribosylation factor-like protein 6): WBPaper00024444
- nlp-11 (Neuropeptide-like peptide 11): WBPaper00003915
- dyf-1 (Tetratricopeptide repeat protein 30 homolog): partial, WBPaper00026601
- srab-12 (Serpentine Receptor, class AB (class A-like)): WBPaper00024667
- ace-2 (Carboxylic ester hydrolase): WBPaper00006040
- dyf-5 (Serine/threonine-protein kinase dyf-5): WBPaper00029264
- mks-1 (MecKel-Gruber Syndrome (MKS) homolog): partial, WBPaper00025051
- lst-1 (Lateral signaling target 1 protein): WBPaper00006194
- smp-2 (Sema domain-containing protein): WBPaper00005258
- osm-5 (Intraflagellar transport protein 88 homolog): WBPaper00004603
- nubp-1 (Cytosolic Fe-S cluster assembly factor NUBP1 homolog): WBPaper00043889
- gcy-19 (Guanylate cyclase): WBPaper00035424
- npr-1 (Neuropeptide receptor npr-1): uncertain, WBPaper00033058
- dyf-6 (Intraflagellar transport protein 46 homolog): partial, WBPaper00027360
- tub-1 (Tubby protein homolog 1): WBPaper00025051 | uncertain, WBPaper00026699
- djr-1.2 (Glutathione-independent glyoxalase DJR-1.2): WBPaper00041086
- ddn-2 (Protein sleepless): WBPaper00053550
- osm-3 (Osmotic avoidance abnormal protein 3): WBPaper00003466
- kal-1 (WAP-type 'four-disulfide core): WBPaper00004727
- dyf-11 (TRAF3-interacting protein 1): WBPaper00031483
- ptr-25 (SSD domain-containing protein): uncertain, WBPaper00004698
- mks-6 (C2 domain-containing protein): partial, WBPaper00026601
- nhr-22 (Nuclear hormone receptor family member nhr-22): WBPaper00006194
- stim-1 (Stromal interaction molecule 1): uncertain, WBPaper00028479
- arl-13 (ADP-ribosylation factor-like protein 13B): WBPaper00024444; WBPaper00026601
- F47G4.5 (Katanin_con80 domain-containing protein): WBPaper00049039
- vps-35 (Vacuolar protein sorting-associated protein 35): WBPaper00028914
- che-13 (Intraflagellar transport protein che-13): WBPaper00005786
- pkc-2 (Protein kinase C;Protein kinase C-like 2): WBPaper00002733
- hyls-1 (Centriolar and ciliogenesis-associated protein hyls-1;Hydrolethalus syndrome protein 1 homolog): WBPaper00035062
- sng-1 (Synaptogyrin homolog 1): WBPaper00039786
- nlp-6 (Neuropeptide-Like Protein): WBPaper00003915
- ins-11 (B-chain-like peptide): WBPaper00053664
- dylt-2 (Tctex1 domain-containing protein 2): WBPaper00025051; WBPaper00026601
- snf-3 (Sodium- and chloride-dependent betaine transporter): WBPaper00044443

Genes expressed here: WBPaper00004623 (9):
ins-2, ins-22, ins-23, ins-3, ins-4, ins-5, ins-6, ins-7, ins-8

Genes expressed here: WBPaper00024175 (4):
bbs-1, bbs-2, bbs-8, osm-12

Genes expressed here: WBPaper00024994 (5):
C33A12.4, clc-6, jbts-14, nphp-1, nphp-4

Genes expressed here: WBPaper00026601 (4):
- mksr-2 (B9 domain-containing protein 2)
- dyf-18 (Protein kinase domain-containing protein)
- dyf-13 (Intraflagellar transport protein 56 homolog)
- ifta-1 (Anaphase-promoting complex subunit 4-like WD40 domain-containing protein)

Genes expressed here: WBPaper00039866 (4):
tmem-231, nssp-59, tmem-17, mks-3

Structure: inner labial neuron
neuron type, member of a set of 12 neurons of the inner labial sensilla.
Identifier: WBbt:0005117
Parent terms: is a ciliated neuron; part of inner labial sensillum
Child terms with annotated genes: IL2 neuron (1025); IL1 neuron (817)
